Organism: Homo sapiens
Source: DisGeNET, all sources
Class: Neoplastic Process

Score 0.1 to 0.3 (1):
- ERBB2 (erb-b2 receptor tyrosine kinase 2)

Score below 0.1, mostly text-mined (41):
EGFR ESR1 PIK3CA PIK3CB PIK3CD PIK3CG PTEN ERBB3 HSP90AA1 MET AKT1 AREG CCND1 CDKN1B FASN FCGR3A MTOR GLP1R HGF HK1 JAK2 MT1E NBN NEU1 ABCB1
PTPN2 TNNT1 TOP2A TP53 CCT3 VEGFA ZFP36 NEURL1 KLK4 MARCHF6 ADRM1 SH3BP4 JPT1 C16orf82 MIR21 DM1-AS

Disease: Metastatic human epidermal growth factor 2 positive carcinoma of breast
UMLS: C4721209
